Gene set: Glycogen storage diseases
Species: Homo sapiens
Database: Harmonizome dataset Reactome Pathways 2024
Link: https://reactome.org/PathwayBrowser/#/R-HSA-3229121
Set type: pathway
Association: protein-pathway associations from curated pathways
Measurement: association by literature curation

Genes (16):
EPM2A, G6PC1, G6PC3, GAA, GBE1, GYG1, GYG2, GYS1, GYS2, NHLRC1, PPP1R3C, RPS27A, SLC37A4, UBA52, UBB, UBC
